Cell type: Macrophage, Synovium
Species: Homo sapiens
Database: CellMarker 2.0
Cell Ontology: CL:0000235
Papers: GM-CSF Expression and Macrophage Polarization in Joints of Undifferentiated Arthritis Patients Evolving to Rheumatoid Arthritis or Psoriatic Arthritis. Frontiers in immunology 2021 (PMID 33679701) | Distinct synovial tissue macrophage subsets regulate inflammation and remission in rheumatoid arthritis. Nature medicine 2020 (PMID 32601335) | Novel insights into macrophage diversity in rheumatoid arthritis synovium. Autoimmunity reviews 2021 (PMID 33476818) | IL-12p40/IL-23p40 Blockade With Ustekinumab Decreases the Synovial Inflammatory Infiltrate Through Modulation of Multiple Signaling Pathways Including MAPK-ERK and Wnt. Frontiers in immunology 2021 (PMID 33746955) | The effect of promoter strength in adenoviral vectors in hyperplastic synovium. Clinical and experimental rheumatology 2000 (PMID 11072592) | Localization of 3-nitrotyrosine to rheumatoid and normal synovium. Arthritis and rheumatism 2001 (PMID 11465704) | Expression of hypoxia-inducible factor 1alpha by macrophages in the rheumatoid synovium: implications for targeting of therapeutic genes to the inflamed joint. Arthritis and rheumatism 2001 (PMID 11465705) | Effects of pulse methylprednisolone on macrophage chemotactic protein-1 and macrophage inflammatory protein-1alpha in rheumatoid synovium. The Journal of rheumatology 2002 (PMID 11764208)
Tissue: Synovium
Condition: normal

Marker genes (18):
- ALCAM (activated leukocyte cell adhesion molecule): reported as CD166; review (PMID 33746955)
- CD14 (CD14 molecule): experiment (PMID 33679701)
- CD163 (CD163 molecule): experiment (PMID 12115225, 33679701)
- CD200R1 (CD200 receptor 1): reported as CD200R; experiment (PMID 33679701)
- CD68 (CD68 molecule): experiment (PMID 11072592, 11465704, 11465705, 11764208, 21816022, 25109449, 33679701); review (PMID 33746955)
- CD80 (CD80 molecule): experiment (PMID 33679701)
- CREM (cAMP responsive element modulator): experiment (PMID 31068444)
- CSF1R (colony stimulating factor 1 receptor): reported as CD115; experiment (PMID 33679701)
- FCGR1A (Fc gamma receptor Ia): reported as CD64; experiment (PMID 33679701)
- FCGR2A (Fc gamma receptor IIa): reported as CD32; experiment (PMID 33679701)
- HBEGF (heparin binding EGF like growth factor): experiment (PMID 31068444)
- IL1B (interleukin 1 beta): experiment (PMID 31068444)
- MERTK (MER proto-oncogene, tyrosine kinase): experiment (PMID 33476818)
- MRC1 (mannose receptor C-type 1): reported as CD206; experiment (PMID 33476818)
- NR4A3 (nuclear receptor subfamily 4 group A member 3): experiment (PMID 32601335)
- PLAUR (plasminogen activator, urokinase receptor): experiment (PMID 31068444)
- TIMD-4: experiment (PMID 33476818)
- TNF (tumor necrosis factor): experiment (PMID 32601335)
